transcription factor TFIIF complex
Bos taurus, Gene Ontology annotations

A general transcription initiation factor which in humans consists of a heterodimer of an alpha and a beta subunit. Helps recruit RNA polymerase II to the initiation complex and promotes translation elongation.

Identifier: GO:0005674
Parent terms: is a RNA polymerase II transcription regulator complex; part of RNA polymerase II, holoenzyme
Aspect: cellular component
Evidence codes: IBA biological aspect of ancestor; IEA electronic annotation

Genes annotated directly (3):
- GTF2F2 (general transcription factor IIF subunit 2): part of, IEA; IBA
- LOC511494 (uncharacterized LOC511494): part of, IEA
- GTF2F1 (general transcription factor IIF subunit 1): part of, IBA; IEA
